Gene set: intramolecular transferase activity
Species: Homo sapiens
Database: Harmonizome dataset GO Molecular Function Annotations 2015
Description: Catalysis of the transfer of a functional group from one position to another within a single molecule. (Gene Ontology, GO_0016866)
Link: http://amigo.geneontology.org/amigo/term/GO:0016866
Set type: molecular function

Genes (27):
BPGM DKC1 GPI LSS MMUT PGAM1 PGAM2 PGAM4 PGM1 PGM2 PGM2L1 PGM3 PGM5 PMM1 PMM2 PUS1 PUS10 PUS3 PUS7 PUS7L PUSL1 RPUSD1 RPUSD2 RPUSD3 RPUSD4
TRUB1 TRUB2
